Organism: Homo sapiens
Source: Enrichr library Jensen COMPARTMENTS
Set type: proteins located in a subcellular compartment
Resource: http://compartments.jensenlab.org/

Genes (21):
- TM9SF3 (transmembrane 9 superfamily member 3)
- MGAM (maltase-glucoamylase)
- HSPD1 (heat shock protein family D (Hsp60) member 1)
- ALPL (alkaline phosphatase, biomineralization associated)
- WDR13 (WD repeat domain 13)
- HSPE1 (heat shock protein family E (Hsp10) member 1)
- ABCB5 (ATP binding cassette subfamily B member 5)
- ALPP (alkaline phosphatase, placental)
- WDTC1 (WD and tetratricopeptide repeats 1)
- ALPI (alkaline phosphatase, intestinal)
- SETD2 (SET domain containing 2, histone lysine methyltransferase)
- PRR16 (proline rich 16)
- SLC45A2 (solute carrier family 45 member 2)
- GLB1 (galactosidase beta 1)
- PRDM10 (PR/SET domain 10)
- TNFRSF8 (TNF receptor superfamily member 8)
- ATP4A (ATPase H+/K+ transporting subunit alpha)
- GRPEL1 (GrpE like 1, mitochondrial)
- SH2D1A (SH2 domain containing 1A)
- IL4I1 (interleukin 4 induced 1)
- ATP12A (ATPase H+/K+ transporting non-gastric alpha2 subunit)

Gene list: Maltose transport complex
